Organism: Danio rerio
Source: ZFIN single-gene phenotypes, by affected structure or process
Aspect: biological process

Genes whose perturbation gives this phenotype (8):
- utp25 (UTP25 small subunit processor component): (disrupted) utp25<hi429Tg/hi429Tg> (AB) ZDB-PUB-170307-1
- gnl3 (G protein nucleolar 3): (disrupted) gnl3<hu3259/hu3259> ZDB-PUB-131218-11
- satb2 (SATB homeobox 2): (decreased process quality) satb2<svn1/svn1> ZDB-PUB-211022-41
- polr1a (RNA polymerase I subunit A): (process quality) polr1a<hi3639Tg/hi3639Tg> ZDB-PUB-150429-13; (disrupted) polr1a<hi3639Tg/hi3639Tg> ZDB-PUB-180512-7
- pwp2h (PWP2 small subunit processome component): (disrupted) pwp2h<s450/s450> ZDB-PUB-130308-3
- gnl2 (G protein nucleolar 2): (disrupted) gnl2<bw41c/bw41c> ZDB-PUB-131218-11
- polr1d (RNA polymerase I and III subunit D): (disrupted) polr1d<hi2393Tg/hi2393Tg> ZDB-PUB-160725-1
- polr1c (RNA polymerase I and III subunit C): (disrupted) polr1c<hi1124Tg/hi1124Tg> ZDB-PUB-160725-1

Further genes annotated to more specific terms (15):
bms1 dkc1 esf1 fbl gnl3l mphosph10 nol9 nom1 nop10 nucleolin rcl1 snord13 utp3 wdr36 wdr43

Phenotype: ribosome biogenesis
A cellular process that results in the biosynthesis of constituent macromolecules, assembly, and arrangement of constituent parts of ribosome subunits; includes transport to the sites of protein synthesis.
Identifier: GO:0042254
Synonyms: ribosome biogenesis and assembly
Parent terms: is a ribonucleoprotein complex biogenesis
Child terms with annotated genes: rRNA processing (17); ribosome assembly (2); ribosomal large subunit biogenesis (2); ribosomal small subunit biogenesis (5)
